# PMC9573879-41467 2022 33881 MOESM7 ESM.xlsx-common-Commonly Enriched Proteins From EEA1 And TMEM192 Isolates EEA1

Organism: Homo sapiens
Source: Enrichr library Rummagene transcription factors
Set type: gene sets mined from supplementary tables of open-access papers
Resource: https://rummagene.com/

Genes (21):
- MREG (melanoregulin)
- CTSV (cathepsin V)
- CLCN7 (Cl-/H+ antiporter 7)
- LAMP1 (lysosome associated membrane protein 1)
- CTSB (cathepsin B)
- LGMN (legumain)
- PPT1 (palmitoyl-protein thioesterase 1)
- RNASET2 (ribonuclease T2)
- DRAM2 (DNA damage regulated autophagy modulator 2)
- SPNS1 (SPNS lysolipid transporter 1, lysophospholipid)
- SLC35F6 (solute carrier family 35 member F6)
- PIP4P1 (phosphatidylinositol-4,5-bisphosphate 4-phosphatase 1)
- SDCBP (syndecan binding protein)
- HPSE (heparanase)
- CTSL (cathepsin L)
- LAMTOR2 (late endosomal/lysosomal adaptor, MAPK and MTOR activator 2)
- LAMTOR5 (late endosomal/lysosomal adaptor, MAPK and MTOR activator 5)
- ARSK (arylsulfatase family member K)
- DNAJB6 (DnaJ heat shock protein family (Hsp40) member B6)
- LAMTOR3 (late endosomal/lysosomal adaptor, MAPK and MTOR activator 3)
- OSTM1 (osteoclastogenesis associated transmembrane protein 1)

Study: PMC9573879
